Organism: Homo sapiens
Source: miEAA, HMDD precursor

microRNAs (41):
hsa-let-7g hsa-mir-1183 hsa-mir-1224 hsa-mir-125a hsa-mir-125b-1 hsa-mir-125b-2 hsa-mir-137 hsa-mir-143 hsa-mir-145 hsa-mir-1471 hsa-mir-153-1 hsa-mir-153-2 hsa-mir-155 hsa-mir-16-1 hsa-mir-16-2 hsa-mir-17 hsa-mir-188 hsa-mir-18a hsa-mir-18b hsa-mir-1909 hsa-mir-193a hsa-mir-19a hsa-mir-19b-1 hsa-mir-20a hsa-mir-21
hsa-mir-27a hsa-mir-375 hsa-mir-452 hsa-mir-483 hsa-mir-519c hsa-mir-548c hsa-mir-561 hsa-mir-590 hsa-mir-608 hsa-mir-622 hsa-mir-630 hsa-mir-645 hsa-mir-663a hsa-mir-671 hsa-mir-765 hsa-mir-92a-1

microRNA set: Rectal Neoplasms
